Organism: Danio rerio
Source: Alliance of Genome Resources disease annotations
Evidence codes: IEA electronic annotation

Associated genes (2):
- ankha (ANKH inorganic pyrophosphate transport regulator a): implicated via orthology, IEA based on ANKH (Hsa)
- ankhb (ANKH inorganic pyrophosphate transport regulator b): implicated via orthology, IEA based on ANKH (Hsa)

Disease: chondrocalcinosis
An arthritis that has material basis in the accumulation of salt crystals located in joint.
Identifier: DOID:1156
Synonyms: Calcium Pyrophosphate Deposition Disease; Calcium Pyrophosphate Dihydrate Deposition; chondrocalcinoses; pseudogout
Parent terms: is a arthritis; is a Crystal Arthropathies
